Gene list: Hyperkalemia
Species: Homo sapiens
Database: Harmonizome dataset DisGeNET Gene-Phenotype Associations
Description: An abnormally increased potassium concentration in the blood. (Human Phenotype Ontology, HP_0002153)
Link: https://www.disgenet.org/browser/0/1/0/C0020461
Set type: phenotype
Association: gene-phenotype associations curated from genetic association studies
Measurement: genetic association by data aggregation from genome-wide association and other genetic association studies

Genes (32):
- ABCB6 (ATP binding cassette subfamily B member 6 (LAN blood group))
- CA12 (carbonic anhydrase 12)
- CACNA1S (calcium voltage-gated channel subunit alpha1 S)
- CLCN5 (Cl-/H+ antiporter 5)
- CUL3 (cullin 3)
- CYP11A1 (cytochrome P450 family 11 subfamily A member 1)
- CYP11B1 (cytochrome P450 family 11 subfamily B member 1)
- CYP11B2 (cytochrome P450 family 11 subfamily B member 2)
- CYP17A1 (cytochrome P450 family 17 subfamily A member 1)
- GABRA3 (gamma-aminobutyric acid type A receptor subunit alpha3)
- HSD3B2 (hydroxy-delta-5-steroid dehydrogenase, 3 beta- and steroid delta-isomerase 2)
- INS (insulin)
- INVS (inversin)
- KCNJ18 (potassium inwardly rectifying channel subfamily J member 18)
- KLHL3 (kelch like family member 3)
- LPIN1 (lipin 1)
- MC2R (melanocortin 2 receptor)
- MRAP (melanocortin 2 receptor accessory protein)
- NNT (nicotinamide nucleotide transhydrogenase)
- NR3C2 (nuclear receptor subfamily 3 group C member 2)
- RYR1 (ryanodine receptor 1)
- SAMD9 (sterile alpha motif domain containing 9)
- SCN4A (sodium voltage-gated channel alpha subunit 4)
- SCNN1A (sodium channel epithelial 1 subunit alpha)
- SCNN1B (sodium channel epithelial 1 subunit beta)
- SCNN1G (sodium channel epithelial 1 subunit gamma)
- SLC2A1 (solute carrier family 2 member 1)
- SLC30A9 (solute carrier family 30 member 9)
- STAR (steroidogenic acute regulatory protein)
- TXNRD2 (thioredoxin reductase 2)
- WNK1 (WNK lysine deficient protein kinase 1)
- WNK4 (WNK lysine deficient protein kinase 4)
